A431 Nuclear N4 30609389
Homo sapiens, Enrichr library SubCell BarCode

Set type: proteins located in a subcellular compartment
Resource: http://www.subcellbarcode.org/

Genes (884):
RPA3, SET, BCL9L, YJU2, POFUT1, ASH2L, CCNT1, HEXIM2, ACTN4, CTNNBL1, ZNF713, ZFTRAF1, ETS2, BCCIP, PABIR1, E2F2, AFF1, RBBP8, LINS1, MSANTD4, XTBD1, CHD4, RBM12, CHRAC1, ORC6,
RNF40, HELLS, MTA2, TAF1, METTL14, ARMC5, VRK1, ESS2, RAD50, DUS3L, CCDC88B, CNPY3, PDIA4, RNF220, USP3, CALU, MYDGF, ANP32A, DCAF17, IRF2, PML, RANBP3, FTO, FBXO46, HIVEP1,
TXNDC12, AFAP1, CARNMT1, WDR5, WEE1, LEO1, RPS6KA4, ZBTB43, DHX16, SRF, PDLIM2, GPKOW, FAM76A, ATRIP, TRIM11, SIVA1, FBH1, TRNT1, FAM199X, ARB2A, RPRD1A, NCOA1, HCFC1, ETV3, U2AF2,
THYN1, ENDOG, BCL9, HNRNPLL, ERCC2, ZMIZ2, RFX5, MIER2, IRF2BP2, BTAF1, SKP2, CCNE1, RNGTT, USP22, POGLUT3, PHAX, EYA3, EIF3A, CMC4, HTATSF1, CHAMP1, LIN37, ZHX2, NELFCD, PUS7L,
PLOD2, USP28, PDLIM7, GALNS, DR1, C6orf132, JAK3, SRSF11, ESRRB, DNAJC17, ENGASE, NYNRIN, TSEN34, PKNOX1, RPRD2, YEATS2, ERCC3, SSB, GRHL2, FBRS, LSM3, SUMF2, SUMF1, RAB40C, KIF6,
TXNDC5, TRMT10A, METTL23, PSME3IP1, AGA, MORF4L1, TSHZ1, RPRD1B, ILKAP, CREBBP, FKBP10, PPWD1, ARNT, ZSWIM9, TCF12, PHF23, ADNP, DDX42, ZNF436, POLA1, PHF21A, TPX2, RBL1, PPP1R8, UFD1,
UNG, FEN1, RNMT, NFYB, CGGBP1, NPS4, POLR3G, CETN3, SMARCC1, YY1, RFX1, MINPP1, DFFB, IRF2BP1, CTSO, MYBL2, FOXC1, NABP2, TP53RK, SP4, TAF9B, NFATC2IP, KLHDC3, SMARCE1, PPARD,
RTCB, DDA1, SPTBN1, LRPAP1, SBNO1, PRKCSH, ANGEL2, CDKN1A, OTUD5, HOMER1, ZC3HC1, MCM4, PUF60, NFYC, CHTF18, PPRC1, RNF4, GABPB1, CBFA2T2, CORO1C, LIN54, KMT2E, DIABLO, NELFB, OGFOD1,
RB1, CLP1, DIDO1, SPIN1, SMC1A, HSP90B1, SBNO2, ZMYM3, MASTL, GSE1, NSL1, CBX3, DSCC1, CDYL, MIX23, PPP4R3A, MNT, SIL1, CHEK2, ZNF827, BRF1, PAF1, AMMECR1L, WAC, DDB2,
THAP12, RERE, KHDC4, FAM50B, RNF20, SFMBT1, GPALPP1, NCOA6, ZCWPW1, KDM5C, ETV6, PPP4R2, CCNE2, ETV5, DCAF15, TTC33, KDM3A, POLL, MORC2, KLF3, CIZ1, CTBP2, NCOA3, KIFC1, PCBP4,
NRDE2, CFAP157, POLK, SMARCAD1, PYGO2, UPP1, KHSRP, POGK, TTC19, SAMHD1, BRD8, KBTBD4, CWF19L2, ERCC4, KBTBD6, USP38, ELF2, NEIL2, C1RL, PPM1G, BRF2, ARID1A, RFX3, SUPT7L, CDKN1B,
RCOR1, KAT14, HMGB1, NOSIP, ZNF217, SALL2, XRCC4, ATXN1, CACUL1, POLE2, ZNF639, CDC45, ZNF516, CLASRP, TAF12, ZNF830, USB1, GPATCH8, PRPF39, MIER3, ZMYM2, GPS2, MCM5, PRKRIP1, TAF4B,
TP53, ZNF3, FAM169A, GMEB2, RPA1, OSGEP, SRRT, SMARCAL1, CWF19L1, TBX3, HMG20B, NCAPH2, TAF5, TEN1, CHD1L, FOXJ2, SPIDR, RADX, ADAT1, NRF1, CMTR1, TIMELESS, SCLY, NAF1, KDM8,
XRCC1, CES2, CRELD2, PRPF40A, WDHD1, SELENOH, CHD9, MIER1, EAF1, RPA2, CALR, ATF7IP, LGMN, MBIP, HDAC1, POLB, RBPJ, CATSPER3, ZHX3, PCMTD1, TSLIG2, KDM4A, CABLES1, PRPF18, ZNF207,
ZBTB5, SHOC2, MSH2, CCDC82, SORBS2, LUZP1, NFYA, DBR1, PBX2, HIVEP3, MSH3, SETD1A, VMAC, MLLT3, USP7, GTF2H5, PWWP2B, SETD1B, SPINDOC, RBM26, ZNF140, PPP1R12B, MXD4, HSPBAP1, ORC2,
UBA3, RPS6KA5, ZNF618, CWC27, ZNF391, WAPL, DHX38, CCDC117, QRICH1, CLSTN1, CDK7, AGAP2, RAVER2, MORC3, RYBP, WBP4, CRIP2, MIS12, SIX5, XRCC3, SIRAL1, INIP, SCAF4, RCC2, RBM25,
SCML2, RNASEH2B, UHRF2, SLC4A1AP, SOX13, RLIM, POU2F1, MYLK, KLF5, TRIM22, RAD51B, CCNT2, DIS3, TRIM24, INTS13, SMC3, POLD3, KIF4A, E2F1, METTL3, ATXN1L, ZNF232, RAD51D, FHL3, LIMCH1,
HIRIP3, DCUN1D5, KRT82, SCNM1, SUPT5H, ANKRD12, AKAP8L, TBPL1, KDM4B, KLF16, TDP2, NCOA2, MANF, USP10, IER2, DPF3, POLE, DBF4, PRMT6, ZBED1, U2AF1, PQBP1, MCM2, CCNH, SCAF8,
POFUT4, KDM1A, RCOR3, HBP1, BAG4, ENTPD5, SP3, NACC1, SP1, FAM50A, WDR70, TRIAP1, TET3, PCGF5, HUS1, MSH6, INTS3, HYOU1, FARSA, IWS1, LIG4, SUOX, SNRPB, RCN1, HSPA1L,
KDM4C, RFX7, FBXL19, KIF4B, TCEA2, ZNF414, HMBS, POLE4, CUTC, NCOR2, GRHL1, DCPS, GINS4, GFER, TKT, RXRA, TP53BP1, LIN9, FMC1-LUC7L2, RFLNB, UBR7, EP300, P4HA2, B3GLCT, USP1,
TAF10, PSPC1, PRCC, TPR, ELK1, RAD54L2, CWC15, NAB2, TLK1, GTF2H3, TAF3, WDR4, MCM3, TCF3, SIRT1, TCERG1, PCIF1, ZGRF1, TGIF2, ZRANB2, AUNIP, ZNF460, RXRB, THUMPD1, ZBTB35,
TUT1, LRWD1, ZBTB22, FANCD2, TSEN15, LARP7, NAB1, SMARCA4, DNMT1, KRABD5, POLA2, FBXL17, LENG1, TERF2IP, AGGF1, SNAPC3, CD2BP2, GMEB1, CTBP1, TAF6, HAT1, HTRA2, DPF2, UBA2, HMGB2,
MAD1L1, AK2, BCL7A, POLD4, PBX3, FNIP2, DGCR6, SUGP1, FKBP14, TPRKB, TSEN2, CHD8, ERAP1, BCL7B, LUC7L3, TIPIN, GTF2E1, DSN1, PRMT1, PABIR2, C12orf43, PPIL4, DET1, GINS1, TRIM28,
KCTD1, SIRT6, LRRC41, GTF2B, STAMBPL1, GTF2F1, PPIL2, C2CD5, TADA2A, HSF1, MLH1, GLA, RAMAC, IDS, DTL, ZZZ3, WRNIP1, DHX40, PDIA3, MICALL2, CTR9, CTDP1, PAPOLG, ERCC5, HDLBP,
GCC1, LONRF3, YAF2, ZNF69, TET2, SEPTIN8, RAB11FIP3, HMCES, GMPS, ZGPAT, NCOR1, CSNK2A1, MCM7, C9orf85, MRGBP, RMDN1, TCOF1, FRA10AC1, LRRC42, SMNDC1, DCAF1, CCDC174, MNAT1, ZBTB18, HMGB3,
NACC2, POGLUT2, TLE3, ESX1, ARID1B, TFDP2, CHTF8, RBSN, FUBP1, ZNF248, BRD4, XRCC2, PMS2, FOXP4, AMBRA1, KLF4, KLHDC2, TRIR, ELL2, TRMT5, EAPP, CPA4, E2F3, CTSL, FNBP4,
FOXK2, MAML1, MYB, ERP29, KIF2A, PDIA6, ZMYM6, GUSB, RNF138, PIAS2, INPP5E, TLE1, PPARG, RAD9A, E2F7, PAPOLA, BICRA, PSMC3IP, PRMT2IP, CPSF7, LUC7L, IRF2BPL, TOR1B, UBLCP1, PRIM2,
ERCC1, SIX4, MED15, FIBP, RBL2, UBXN7, LIPA, MCM6, RECQL, ALKBH5, SENP6, CPSF6, RBBP5, RAD54B, MESD, EEA1, SMARCC2, HK2, P4HB, SS18, GOLGA4, USP37, BRME1, ERCC8, GTF2A2,
CXXC1, AHNAK, ETS1, GTF2H1, HDIP1, KRT31, U2AF1L4, CDNF, SNAPC2, E2F8, RNF113A, CSNK2A2, GATAD2B, CIC, ZBTB14, PPP4R3B, DNAJC8, NBN, ELF1, COX17, WASHC3, ATF1, POLD1, FKBP9, MEF2A,
MEF2D, TRIM33, USP48, PCF11, TRMT1, DXO, KCTD15, UCK1, HDAC2, GABPA, WDR55, AKIRIN2, USP11, PDCD4, LIN52, QKI, MDM2, ACP5, OGG1, FBXO22, RARG, GTF2F2, API5, FAM76B, RAB11FIP4,
GANC, CDKN2AIP, BCL7C, POLD2, RAD54L, TIMCC, GINS2, FBXO38, ERO1A, LIG1, SCPEP1, THAP3, L3MBTL2, UTP25, PTBP2, ZNF609, DDB1, AFF4, CCAR1, GTF2A1, ZNF598, ZNF688, CPOX, HEXIM1, SERTAD4,
POFUT2, RBAK, PSME3, AGAP3, RNASEH1, BOD1L1, CNPY4, ERO1B, DCAF5, KDM3B, GABPB2, RBM33, TCEA1, USP34, SPTAN1, SAE1, PDS5A, C1QTNF6, C9orf78, RPUSD2, CDC73, METTL1, PBX1, MYSM1, H6PD,
FANCB, RBBP8NL, PUS3, RTF1, ATN1, TRERF1, SNAPC4, QSER1, MYBL1, ELAC2, NENF, GINS3, DDX59, PUS10, PPIC, MBD3, TSEN54, VCF1, FARSB, SMCHD1, RAD1, TSLIG3B, CBX1, SPIN3, SLCO1B3,
TRIB3, TCEAL1, TDG, TIMM8A, GANAB, TDP1, ZHX1, GIGYF2, PAPSS1, PRPF40B, CTHRC1, NELFE, BMAL2, UBQLN4, TOPBP1, FOXN2, RBBP4, PMS1, SEPHS1, RNASEH2C, ZSCAN12, WDR73, ANP32B, SEPHS2, PCGF3,
JMJD1C, RAD51C, SP6, ELL, ZNF76, SP100, FOXK1, TRIM8, PRR14L, SUB1, TLK2, TAF4, JMJD6, SRRM2, GTF2E2, FOXP1, PRIM1, SDE2, GTF2I, ZMYM4, ZNF410, ARL14EP, NELFA, MRE11, TRPS1,
ZNF784, SF1, MEIS2, ATOSB, PNKP, TSPYL2, RCN3, SAAL1, SFR1
